Structure: V2L.a
Species: Caenorhabditis elegans
Database: Alliance of Genome Resources curated wild-type expression
Description: Anterior daughter cell of V2L, fuses into postembryonic large hypodermal syncytium hyp7.
Identifier: WBbt:0004600
Parent terms: is a hyp7 precursor cell

Genes expressed here (1):
- elt-1 (GATA-type domain-containing protein;Transcription factor elt-1): (L2 larva Ce, RNA in situ) PMID:29108019
